RAB5A (Homo sapiens): relations recorded in MSigDB transcription factor motif sets

RAB5A has its expression controlled by BPTF; ELK1; FOXA1; JUN; SOX9; TCF3; YY1.